Structure: lateral ganglionic eminence subventricular zone
Species: Mus musculus
Database: Alliance of Genome Resources curated wild-type expression
Identifier: EMAPA:38305
Parent terms: is a ganglionic eminence subventricular zone; part of lateral ganglionic eminence
Aspect: anatomical structure

Genes expressed here (56):
- Olig2 (oligodendrocyte transcription factor 2): (TS22, RNA in situ) PMID:11091082; (TS21, RNA in situ) PMID:11091082
- Foxp2 (forkhead box P2): (TS23, RNA in situ) PMID:19030180
- Etv1 (ets variant 1): (TS22, immunohistochemistry) PMID:14627641
- Pou3f2 (POU domain, class 3, transcription factor 2): (TS23, RNA in situ) PMID:19030180
- Sox1 (SRY (sex determining region Y)-box 1): (TS23, RNA in situ) PMID:19030180
- Tshz2 (teashirt zinc finger family member 2): (TS23, RNA in situ) PMID:19030180
- Lmo3 (LIM domain only 3): (TS23, RNA in situ) PMID:19030180
- Egr3 (early growth response 3): (TS23, RNA in situ) PMID:19030180
- Zfp521 (zinc finger protein 521): (TS23, RNA in situ) PMID:19030180
- Pitrm1 (pitrilysin metallepetidase 1): (TS23, RNA in situ) PMID:19877269; (TS20, RNA in situ) PMID:19877269
- Sp8 (trans-acting transcription factor 8): (TS24, immunohistochemistry) PMID:22791192; (TS24, immunohistochemistry) PMID:28744915; 3 more
- Ebf1 (early B cell factor 1): (TS23, RNA in situ) PMID:19030180; (TS20, RNA in situ) PMID:35175194
- Dlx5 (distal-less homeobox 5): (TS23, RNA in situ) PMID:19030180
- Zfp503 (zinc finger protein 503): (TS20, RNA in situ) PMID:18351672; (TS20, immunohistochemistry) PMID:23684982; 3 more
- Nr2f2 (nuclear receptor subfamily 2, group F, member 2): (TS24, immunohistochemistry) PMID:22791192
- Pou3f3 (POU domain, class 3, transcription factor 3): (TS23, RNA in situ) PMID:19030180
- Nr2f1 (nuclear receptor subfamily 2, group F, member 1): (TS21, immunohistochemistry) PMID:15548577
- Pou3f1 (POU domain, class 3, transcription factor 1): (TS20, RNA in situ) PMID:35175194
- Sox4 (SRY (sex determining region Y)-box 4): (TS23, RNA in situ) PMID:19030180
- Aldh1a3 (aldehyde dehydrogenase family 1, subfamily A3): (TS24, immunohistochemistry) PMID:15269172; (TS20, immunohistochemistry) PMID:15269172
- Dlx2 (distal-less homeobox 2): (TS24, immunohistochemistry) PMID:17259176; (TS23, RNA in situ) PMID:19030180; 2 more
- Sowaha (sosondowah ankyrin repeat domain family member A): (TS22, RNA in situ) PMID:18799682
- Gucy1a1 (guanylate cyclase 1, soluble, alpha 1): (TS21, RNA in situ) PMID:24155296; (TS22, RNA in situ) PMID:35175194; 1 more
- Mef2c (myocyte enhancer factor 2C): (TS23, RNA in situ) PMID:19030180
- Rarb (retinoic acid receptor, beta): (TS23, RNA in situ) PMID:19030180
- Ccnd1 (cyclin D1): (TS20, immunohistochemistry) PMID:16627858; (TS22, immunohistochemistry) PMID:16627858
- Pbx3 (pre B cell leukemia homeobox 3): (TS23, RNA in situ) PMID:19030180
- Bcl11b (B cell leukemia/lymphoma 11B): (TS23, RNA in situ) PMID:19030180
- Foxp1 (forkhead box P1): (TS23, RNA in situ) PMID:19030180
- Mki67 (antigen identified by monoclonal antibody Ki 67): (TS20, immunohistochemistry) PMID:14627641; (TS20, immunohistochemistry) PMID:23684982; 3 more
- Epha4 (Eph receptor A4): (TS22, RNA in situ) PMID:24381199; (TS24, RNA in situ) PMID:24381199; 2 more
- Tubb3 (tubulin, beta 3 class III): (TS20, RNA in situ) PMID:35175194; (TS22, RNA in situ) PMID:35175194; 1 more
- Foxp4 (forkhead box P4): (TS23, RNA in situ) PMID:19030180
- Tle1 (transducin-like enhancer of split 1): (TS22, RNA in situ) PMID:20735826
- Lmo1 (LIM domain only 1): (TS23, RNA in situ) PMID:19030180
- Bcl11a (BCL11 transcription factor A): (TS23, RNA in situ) PMID:19030180
- Ikzf1 (IKAROS family zinc finger 1): (TS23, RNA in situ) PMID:19030180
- Lmo4 (LIM domain only 4): (TS23, RNA in situ) PMID:19030180
- Gucy1b1 (guanylate cyclase 1, soluble, beta 1): (TS23, RNA in situ) PMID:24155296; (TS21, RNA in situ) PMID:24155296
- Six3 (sine oculis-related homeobox 3): (TS23, RNA in situ) PMID:19030180
- Arx (aristaless related homeobox): (TS23, RNA in situ) PMID:19030180
- Tle4 (transducin-like enhancer of split 4): (TS23, RNA in situ) PMID:19030180; (TS22, RNA in situ) PMID:20735826
- Ascl1 (achaete-scute family bHLH transcription factor 1): (TS23, immunohistochemistry) PMID:32122989; (TS20, immunohistochemistry) PMID:32122989; 2 more
- Dlx1 (distal-less homeobox 1): (TS24, immunohistochemistry) PMID:17259176; (TS23, RNA in situ) PMID:19030180; 1 more
- Dlx6os1 (distal-less homeobox 6, opposite strand 1): (TS22, RNA in situ) PMID:15376329
- Flrt2 (fibronectin leucine rich transmembrane protein 2): (TS20, RNA in situ) PMID:35175194
- Lhx6 (LIM homeobox protein 6): (TS22, RNA in situ) PMID:20436929; (TS20, RNA in situ) PMID:14643017
- Ccnd2 (cyclin D2): (TS20, RNA in situ) PMID:35175194; (TS20, immunohistochemistry) PMID:16627858
- Meis2 (Meis homeobox 2): (TS23, RNA in situ) PMID:19030180
- Dcx (doublecortin): (TS20, RNA in situ) PMID:35175194
- Isl1 (ISL1 transcription factor, LIM/homeodomain): (TS22, immunohistochemistry) PMID:14627641; (TS24, immunohistochemistry) PMID:23684982; 2 more
- Rapgef5 (Rap guanine nucleotide exchange factor (GEF) 5): (TS20, RNA in situ) PMID:14643017
- Rxrg (retinoid X receptor gamma): (TS23, RNA in situ) PMID:19030180
- Nos2 (nitric oxide synthase 2, inducible): (TS23, RNA in situ) PMID:24155296
- Zfhx3 (zinc finger homeobox 3): (TS23, RNA in situ) PMID:19030180
- Id4 (inhibitor of DNA binding 4): (TS22, RNA in situ) PMID:35175194
